Organism: Caenorhabditis elegans
Source: WormEnrichr library Coexpression Predicted GO Cellular Component 2018
Set type: genes predicted for the term from their co-expression with genes already linked to it

Genes (20):
mis-12, pold-2, rfc-3, bub-3, ssup-72, cec-3, wdr-5.1, kbp-2, dscc-1, mdf-2, mrg-1, zen-4, sut-6, plk-1, ska-1, lin-53, pcn-1, rpb-3, efl-1, cdk-1

Set: core mediator complex (GO:0070847)
